Organism: Danio rerio
Source: Gene Ontology annotations
Aspect: biological process
Evidence codes: IBA biological aspect of ancestor; IEA electronic annotation

Genes annotated directly (1):
- cnsta (consortin, connexin sorting protein a): involved in, IEA; IBA

GO term: positive regulation of Golgi to plasma membrane protein transport
Any process that activates or increases the frequency, rate or extent of the transport of proteins from the Golgi to the plasma membrane.
Identifier: GO:0042998
Synonyms: up regulation of Golgi to plasma membrane protein transport; up-regulation of Golgi to plasma membrane protein transport; upregulation of Golgi to plasma membrane protein transport
Parent terms: is a regulation of Golgi to plasma membrane protein transport; is a positive regulation of protein transport; is a positive regulation of protein localization to plasma membrane
Regulates: positively regulates Golgi to plasma membrane protein transport
